Gene list: cell culture
Species: Homo sapiens
Database: Harmonizome dataset TISSUES Text-mining Tissue Protein Expression Evidence Scores
Description: Cells taken from a living organism and grown under controlled conditions (in culture). Methods used to maintain cell lines or strains. (BRENDA Tissue and Enzyme Source Ontology, BTO_0000214)
Set type: tissue
Association: protein-tissue associations from automated text-mining of biomedical literature
Measurement: association by text-mining

Genes (1651):
INS ALB FN1 IL1B TGFB1 TNF IGF1 FGF2 ALPL ALPP ALPG MGAM TF IL2 DNAH8 CAT FOS CSF2 CSN1S1 IL6 NGF CD4 SOD2 IL1A CD34
PLG CASP3 MMP2 POMC TH PRL GNRH1 DECR1 FGF1 MMP9 CALM2 CALM3 CALM1 BGLAP AKT1 GLB1 ACAN LYZ IL3 PTH GCG MMP1 TSPO SST ACP3
TIMP1 TAC1 TP53 CD44 ESR1 THY1 MSLNL ICAM1 GLUL BDNF CXCL8 NES VEGFA BMP2 IL4 JUN GAPDH ANXA5 TRH PLA2G1B HSPA4 GUSB PLAU SRC ACHE
IFNA1 ODC1 MMP3 KNG1 CCL2 CHAT SPP1 PTGS2 PLAT CALCA CRH EDN1 GSTA1 GSTA4 BAX GSTA2 GSTA3 CD79A TIMP2 EGFR RUNX2 APOE RNASEH2A NOTCH1 GFER
G6PD VWF TFRC MEA1 NPY GPX1 DHFR LPL PDGFB ACE GFAP THPO PROM1 PCNA CD86 IGFBP3 TGFB2 GPX4 IL10 AR FTH1 NANOG GPX5 MMP13 ACTG1
FTL HRAS PKM TYR NPS NOS3 INSR LEP ACTB GJA1 HK1 TAT HSPD1 CDH1 NCAM1 TLR4 CBS LTF ERVW-1 NTS GDNF ADCY2 SEBOX SERPINE1 APOB
F2 NR3C1 DNTT F8 PKLR AFP CALB1 PGF PPARG STAT3 HBA2 HPRT1 CD80 ADA LPA BMP4 NPPA HSP90AA1 SOX9 DCN HBA1 TXN CD40 MBP PARP1
VCAM1 HSD3B1 VIP CCK TGFB3 IGFBP2 MAP2 ABHD14A COL1A2 NT5E MDH1 FLT3 ITGA2 PYGB GAD2 CCND1 AVP PYGL MDH2 ENO2 PYGM MRAP LPO HLA-B KITLG
IGHV3-30 FGF7 IGF2 CTSB PVALB CYP2B6 TJP1 PGR F3 MAPT GHRH EPO LRBA CYP1A1 TNFRSF11B TG MUC5B VCL CD83 BCL2L1 ELANE AKR1B1 IGFBP1 CA2 CTSD
HMGCR IBSP EIF2S1 SOX2 GSR NEFM ITGAM CCN2 APOA1 BMP7 MTOR PTHLH TNC NTF3 REN MYOG ENGASE MYOD1 IVL TLR2 CCL3 CDK2 FLT1 GLS2 MET
NOS2 CNTF LAP3 SP7 FASLG CXCL12 SHH PDYN ERBB2 BGN HBEGF IGFBP5 EDNRA NME2 CREB1 MAPK8 ABCB1 GAL CASP8 FUT4 SPARC CFTR GLS IL2RA GOT2
CALB2 GPI CASP9 CTSS DBH TERT CLEC2B CARD17P IRS1 CXCL10 APP HGF MMD MPO KRT18 CLEC3A PFKM PC FST GRP MAPK3 MMP14 FURIN NME1-NME2 IDH2
NPR1 CDKN2A CLEC10A NOG PRNP ATP11A HIF1A IFNB1 HMOX1 KRAS CD38 OCLN SELE GUCY2C COL18A1 CRP NFKBIA MMUT CDKN1A SLC2A1 MANBA ESR2 CSN2 LDLR ATP4A
FGF4 SYP ATP12A PENK NGFR ACO2 HLA-A HLA-G TRIM37 TYMS PGK1 GGT1 SMAD2 VCAN B2M MIXL1 ELN OPRM1 MAPK14 CD40LG HTR1A CCR5 GALK1 WNT3A IGF1R
STAR TUBA1A TNFRSF1A SDC2 CD19 PI3 STAT1 HPR MCM8 JAK2 GCK PTGDS RHO CD68 CTRL SCARB1 APRT CNTN5 IL1RN CDK4 KDR ITGA2B MCAM CS CSF1
CYP1A2 LALBA ZHX2 DRD2 NEFH CD69 THBS1 GOT1 LOX MYC CNR1 OTC ACKR1 MMP7 CSH2 ST8SIA2 CDH5 ACSS2 BCS1L AHR MGP OXTR CDH2 NDUFAB1 SERPINB6
TREH PPAN MIF ASRGL1 PTPN11 ADCYAP1 SERPINC1 CSH1 PRF1 CTSL COL1A1 CAV1 CDIPT CTSC RB1 BCL2 IL5 FGFR2 PAX6 LCK TSKU SHMT2 SERPINA4 OSM TNFSF10
ABCG2 FASN AREG CALR PPIG HMGB1 LTA BCHE IDO1 SHMT1 SP6 HLA-C EGR1 IFNG COL2A1 CYP3A4 NOC2L MB F2R CD33 AAAS STX2 FBP1 GALC LGALS1
GALE CMA1 ASNS KLF4 CD5 CD9 ADM HP CP HAS1 P4HB FGFR1 PNMT CHRNA4 HSPA8 TOP1 GATA4 M6PR GAST ISYNA1 DSPP GRB2 MAP4 KIR2DL3 GAD1
ADH5 KIR2DL1 EIF2AK3 NTF4 RNASE1 PTPN12 TIMP3 PDGFA PTPA PNP PCLAF SPTA1 HPX DDC IGFBP4 AGT BMP6 OGDH TNFSF11 KLK3 HDAC9 GRM5 CSF1R KRT19 TRPV1
B3GAT1 FSHR RAC3 CDK1 CD58 DCXR ITGB1 FOXP3 CBARP PTPRD PTGS1 BCL2L11 RAC1 FYN ADK RBFOX3 CTSK COMT COMP RGMA FLG CAST TPI1 C5AR1 DNM2
MPI SLC17A6 HAS2 CYP2E1 EIF4B TAGLN LDHA CCL5 PPARA PNMA2 CTSG PSMC6 RPE65 IVD ADAMTS5 EIF4E NID1 RPS6KB1 MYF5 KRT8 BIRC5 HSD11B2 TMPRSS15 EDN3 LHB
CXCL1 H2AX GH1 PRODH TNFSF13B SMUG1 ITGB3 DIABLO REL CHGA IGF2R SERPINE2 PRDX5 CD36 ACOT1 RPS6 MME HPSE GABBR1 P4HTM TBX1 PTPN3 TTR H3-3B H3-3A
MUC1 PAH SERPINB1 PAPSS1 P2RX7 MPL ANGPT1 TFPI LIF CDSN TES LATS1 ACR H3-7 POLA1 GRM1 GRM2 SLC8A1 POR ADAM17 MBTPS1 SCARB2 LEPR GHRL ADAMTS4
SLC6A4 CA1 NKX2-1 PLCG1 H2AC20 ANPEP PPA1 LGALS3 H2AC18 H2AC19 CAMP TGM1 IGFBP6 GML ENTPD2 IL18 PXN DES KRT3 GDF5 SCX ACTA1 P2RY2 TLR3 GZMB
LYN INF2 MMP8 CDC42 SLC2A2 DLL1 ALLC TKT ANXA2 MYLK ITGAL EEF2 STX1A ATM SERPINH1 GYPC MARCHF7 VDR NPPC GSK3B MDM2 CR1 TPM1 PGRMC1 HAL
GRIN2B ENO1 PTGES CYP19A1 ABCA1 PTEN UGP2 GRIA1 IL7 SMAD3 CCNB1 MYD88 TAP1 NR1I2 GDF9 CASR EIF4G1 FOSB MGAT5 BACE1 SKAP2 CCL13 SELP FDFT1 CDKN1B
ARSH CANX LAMP1 APOA2 PPBP IL15 HLCS AHSG HDC TGFBR2 BTC ERBB3 LUM DPP4 PNLIP CD59 IFNA2 HSPA9 DHODH LIPE PF4 SHBG GHR AOC3 FBN1
LHX6 FGF8 CA3 F9 TOX CLDN1 DEFB4A MTO1 ANG TLR9 GGT2P FES NRG1 NQO1 ATIC KMT2A TPT1 SERPINA1 CLDN7 DSP HBE1 ERBB4 SYN1 IDNK FDX1
HCRT FOLR2 CXCR4 SNHG12 GBA1 LAX1 COL10A1 AP2M1 PTN TMEM11 NELFCD SDC1 ISL1 ATP2C1 HAS3 ERF DNAJB1 FABP4 RLBP1 KRT14 IL13 CD63 HEXD MGAT4C FOLR1
SLC6A7 C3 CRHR1 PLA2G4A MMP12 SERPINB8 TGFBR1 DMRTA1 SAG CSN3 TYMP AGPS SDF4 LY96 PDXK CLPP ADAMTS3 PROS1 FBLL1 THBD JAK1 EIF5 XDH PHF12 PDGFRB
CORT MTR KRT9 MAPK1 TRAC TNNT2 HBB TBP EIF4EBP1 LGALS3BP CXCL9 AP1M2 COX5A OVGP1 GSTP1 PRTN3 SLK SCD DCT NR3C2 OTP PTGDR CHKA ACAA1 ACLY
FCGR1A CHD4 AZU1 SAA1 IFI30 PTGIR PDS5B PPIA CENPV CD276 TACR1 DKK1 GLG1 CDK5 RNGTT PTGER4 EDA MYH11 PPP1R12A CST3 CCL4 TPO GSS PDE4A CCND3
HPGDS PCK2 ME3 LDHB EZR IL11 PTPN1 SERPINB2 PTCH1 CD7 PPY GYPE LDHAL6A SIRT1 HNF4A KLK11 ALAS1 GSTM2 CA4 F2RL1 GRIN2A CA7 CFD CD24 TGM2
HLA-E SRGN CA9 FCER2 RBP3 AGER BSG RET CNOT2 NRAS MNX1 MX1 SREBF1 HTRA1 GSN GALT LMAN1 ME2 PLIN1 FRY ASS1 ACAA2 BCKDHA CD248 SYK
SERPINF2 MAG SCN2A RYR1 HSP90B1 FGF9 HACL2 KRT7 ME1 SELENOS HBG2 CXCL5 ITGA5 POU5F1 PRRC2A EEF1A1 CD55 CFB PIK3C2A SRSF1 C1S DNASE1 SPG7 KIN EIF2S2
ATN1 WNT5A HSD11B1 IL17A MYOC ADORA1 CRYZ MYH6 CPB1 RAF1 PCK1 CYP7A1 HSD17B1P1 EPOR MFGE8 CCL20 KRT10 SLURP1 GAP43 CAMK2G GNA15 NFAT5 POLI CBL ADAM10
ANXA1 PTBP1 SLC25A20 FGF5 CTH FLNA GSTM1 XIAP MYB PLA2G2A GNA11 PYCR1 GOLPH3 GLI1 CNP ZNF79 TLR1 BMPR2 HNMT CEL MAOB SLC17A7 CARTPT CFH HK2
SMAD4 TNFRSF1B FBL TDO2 ITGA4 F7 DDIT3 RBSN OXT BANF1 SELL YME1L1 HSF1 HMGA2 PSEN1 PTPRC LGALS7 CRYGS CD81 MOGS ADRB2 DNMT3B MRC1 FMOD MAOA
RAD52 IAPP WNT1 RNASE3 TST CTLA4 KAT5 NUCLEOLIN FOXM1 IRF6 CTSA SLC1A2 FKBP4 GADD45G DAO AMD1 CSNK2A1 HEXA STC1 IDE HLA-DRB1 MMP10 TRNAU1AP NTSR1 IRS2
SH2D3A INHA HTR3A MAF UCP1 PORCN PRLR ADSL SDS SCN10A APEH TLR7 ANK1 MMP25 EREG SLC1A3 PMEL CYB5A NPTN GPD1 TRPC3 TNFRSF11A CYCS PIRT NF1
PYY CCR7 TSHR PCSK9 SOCS3 GK G6PC1 NAGA H4C3 H4C2 H4C1 H4C6 H4C5 H4C4 H4C12 H4C11 H4C9 H4C8 H4C15 OLIG2 H4C14 SMAD7 SRI SLPI AIFM1
H4C13 H4C16 ATR MAP1B RNASET2 KLHL27 MDK KERA VIM CCR2 APAF1 TPH1 PHB1 IL6R SSTR2 FECH SAMHD1 INA ABL1 AHCY KRT1 CAPN2 BPI CGA S100B
MRPL58 BMI1 MRS2 FKBP1A TSHB ALAD NIT1 CLEC3B CSF3 GALM GCH1 ABCC3 CHPF NOS1 CXCL2 MAPK9 LMNA GP2 VEGFC SFTPC PRSS3 IARS1 GJB1 SOX17 EDNRB
FUT2 ADCY10 TNNI3 F12 DNMT1 GSAP WNK1 STAT6 SLC25A3 GC RELA CYP1B1 DCK UCP2 PER2 MT3 CA5A LRP5 PIGR BMP1 TALDO1 CD46 POLDIP3 IL31RA HSD17B6
TICAM2 IRF1 ECE1 PDGFRA LAMB2 HDAC11 PAM TCN2 RGN LCT UGT1A1 CTNNB1 TCHH CADM1 RAB1B PRG4 CHRM2 NEUROD1 AGTR1 B4GALNT2 CNTN2 CAND2 LCAT AMH NBPF10
ERG CXCR2 SLC25A16 PRKN CFL1 FBXO17 MMP11 BCR CASK RRM1 AANAT HAND2 SUMF2 ARSA FOXA2 IRF3 NME3 DLX5 PDPN OAT CDK6 NMT1 NDUFA5 CES1 EIF4G2
SUCLG2 FGFR3 MSX2 DLK1 IL4I1 PPP1R17 EPHX1 LPP TJP2 LARS1 MUC2 RBP1 EN1 LHCGR CLPX DHDH AQP1 PAX7 RETN GH2 SQLE TRPC6 PLEK SRY DDX19B
RELN RARS1 CXCR3 ITPR1 SCG2 SOCS2 SLC38A2 PAX3 TGOLN2 CCR3 ITPR3 JAG1 POU5F1B HPD CETP UTS2 ADORA2A PAPPA SLC35A2 PEPD EIF2AK1 TYRO3 MSTN AMBP PCSK6
NECTIN1 IDH1 TRPC1 ADCY1 FEN1 TLR5 CAPNS1 CDA RNASEL CCND2 ARHGEF1 ALOX5 UBR5 ITGA6 STIP1 GZMM TFG HTT ENPP2 ILK OLR1 CYP2C9 SMTN TECTA UBA52
F5 HMBS CPE SRR NME4 PRDX6 GLO1 PTH1R SI EPX CA8 SERPINA5 DHRS9 CRYGD PGAM1 KLRK1 FOLH1 CA14 SARS1 PPID PNOC HRH1 MSX1 SFTPB UCN
CPSF4 CYP20A1 MYBL1 ADSS2 PLA2G10 PTH2 WARS1 CAPN1 LIFR RAP2B CD14 RAB8A SELPLG CNOT8 CA13 UGT1A5 CALCR HAND1 SRM GAS6 STX8 LBP HYAL2 DMD OAZ1
ASCL1 HSPA1A RNASE2 AQP4 EXO1 KLK15 CASP7 UGT1A9 SMPD1 SOS1 NOX4 AGRP FGF10 CYP27B1 LGALS4 CALD1 CD2 UGT1A10 UGT1A8 COLEC12 GZMA SAR1A FADD HGS TSG101
GPLD1 DTNA SSTR1 ZFYVE1 ABCC1 NTRK1 MARCKS WT1 DAD1 CEBPD SLC17A5 ADCY9 C1R DERA CRABP2 APOH UGT1A7 CA6 NRP1 SP1 PAOX ANXA4 CPA6 SNRNP40 PAEP
MKI67 SRPX2 GNAS UGT1A4 CLPS PABPC1 SLC4A1 IGFBP7 ESAM IHH NPHS1 UPRT RHD CALCOCO2 PRKDC PTMS ARF3 MTHFR CRYAB CSK CCKBR CCL17 ATF3 ABAT PLA2G6
CA5B VIL1 ADCY8 UROD ATP5F1E UMOD MSH2 MLX CHRFAM7A ADAMTS1 AQP3 PON1 PTS RAC2 CACNA1B RASA1 GALP FLNC TBK1 DPYS MSH6 AMELX TGM6 SERPINA2 RHAG
BCKDHB PHGDH AMELY PDSS1 APOC3 SLC6A6 FAM20C SERPIND1 EXOC3 PODXL HCK CRK UBE2K GUK1 GP5 ALAS2 ASL CCKAR BECN1 NMS ASMT PGD SLC5A5 CA12 PER1
CYP11B2 LORICRIN CDON MACROH2A2 PSENEN UGT1A6 GATA3 SLC6A1 FGD1 UNG TCF4 ETFA HYAL1 IMMT CDX2 GYPA C1QTNF5 OGT ADRA1D TRPV4 CA10 SFRP1 MT2A SPHK1 CCN1
PRKAR2B JUP ADCY7 MPIG6B SRF FSCN1 GREM2 SULT2A1 PANX1 CRHR2 FADS2 XYLB HBD ADCY3 CYP2A6 PFN2 SERPINA6 UGCG ADCY5 FOXO1 SLC16A4 SCG5 SRRM1 ADCY4 MLANA
PFN1 AIF1 EMX2 LDHC MATK ATL2 DPAGT1 RIGI KRT13 NLN PSMB1 CAV2 ID1 PPP2CA FBXL20 FXN RPIA MYEF2 HDGF RBKS EEF1A1P6 SDHA CR2 NAA10 NPM1
TGFBI LDHAL6B KAT2B NMU CFI PTGIS MSN HADHA CORIN REXO2 GORASP2 RARA HEXB BLVRB MTAP CLPB SSTR5 PAX2 TPMT MTSS1 AKR1C3 MUC4 PRSS1 YJU2B GIN1
KRT86 ABCC2 BPGM NCOA1 BAG1 EFS MCRIP2 CYP21A2 MACROH2A1 RICTOR EIF3A SDC4 HAMP USF2 MIA ZMPSTE24 TBX21 SLC1A5 CPN1 NAGS KCNA1 NOX1 HOPX NF2 CST4
ZP3 PLVAP IL1R1 TYRP1 EPB41 PNPT1 ARHGEF12 ATF4 CLU ATG5 PPEF1 H2AC14 H2AC7 THRA IDH3B H2AC12 CKM SETD1A H2AJ TNS1 DCTD HMGA1 USP21 PLAUR A4GALT
FPGS COG2 CXCR1 NR0B1 GRIA4 SPAM1 IFT122 LIPC ID2 H2AC17 ST6GAL1 PROS2P H2AB1 APOC2 H2AZ2 H2AB2 APLP2 GRN EHMT1 AKAP13 HDAC4 H2BC7 H2BC4 H2AC11 AGA
MOG HDAC1 FADS1 TECR GANC WNT11 SNORA29 GP1BA RCVRN SLC29A1 HSP90AB1 SEMA3A PEBP1 NRL AURKA TRPM7 EN2 CASP2 H2AC8 H2AC4 NAMPT GLDC DCPS NPL VARS1
IRF7 ZKSCAN5 ASGR1 HVCN1 PISD S100A9 CD47 PRLH KRT5 ARF1 BTK ACE2 CHRM3 CYP11A1 PPP1CA TCEA1 SCN8A ADH1A SNRPA XRCC6 ADIPOR1 ARG2 CHN2 MAP2K1 ADCY6
EIF2AK4
